Disease: mosaic variegated aneuploidy syndrome
Species: Homo sapiens
Database: Alliance of Genome Resources disease annotations
Description: A syndrome that is characterized by cell mosaicism where at least one-quarter of cells have an abnormal number of chromosomes.
Identifier: DOID:0080688
Synonyms: mosaic variegated aneuplody microcephaly syndrome; mosaic variegated aneuploidy syndromes; Warburton-Anyane-Yeboa Syndrome
Parent terms: is a chromosomal disease; is a intellectual disability; is a microcephaly; is a syndrome
Child terms with annotated genes: mosaic variegated aneuploidy syndrome 4 (1); mosaic variegated aneuploidy syndrome 7 with inflammation and tumor predisposition (1); mosaic variegated aneuploidy syndrome 1 (1); mosaic variegated aneuploidy syndrome 2 (1); mosaic variegated aneuploidy syndrome 3 (1)
Evidence codes: IAGP association of genotype and phenotype

Associated genes (2):
- SLF2 (SMC5/6 complex localization factor 2): implicated, IAGP
- SMC5 (structural maintenance of chromosomes 5): implicated, IAGP

Further genes annotated to more specific terms (5):
BUB1B, CENATAC, CEP57, MAD1L1, TRIP13
